Disease: temporal lobe epilepsy
Species: Danio rerio
Database: Alliance of Genome Resources disease annotations
Description: A focal epilepsy that is characterized by recurrent, unprovoked focal seizures that originate in the temporal lobe of the brain and last about one or two minutes.
Identifier: DOID:3328
Synonyms: childhood benign psychomotor epilepsy; familial temporal epilepsy; familial temporal lobe epilepsy; lateral temporal epilepsy; temporal lobe epilepsies; TLE
Parent terms: is a focal epilepsy
Child terms with annotated genes: familial temporal lobe epilepsy 1 (2); familial temporal lobe epilepsy 3 (1); familial temporal lobe epilepsy 7 (1); familial temporal lobe epilepsy 5 (1); familial temporal lobe epilepsy 8 (1)
Evidence codes: IEA electronic annotation

Associated genes (89):
- maptb (microtubule-associated protein tau b): implicated via orthology, IEA based on MAPT (Hsa)
- avp (arginine vasopressin): implicated via orthology, IEA based on Avp (Rno)
- foxo3a (forkhead box O3A): marker via orthology, IEA based on FOXO3 (Hsa)
- mhc1zfa (major histocompatibility complex class I ZFA): marker via orthology, IEA based on AZGP1 (Hsa)
- cdc42l (cell division cycle 42, like): marker via orthology, IEA based on Cdc42 (Rno)
- grik5 (glutamate ionotropic receptor kainate type subunit 5): marker via orthology, IEA based on GRIK5 (Hsa), Grik5 (Rno)
- slc32a1 (solute carrier family 32 member 1): implicated via orthology, IEA based on Slc32a1 (Mmu)
- grm1b (glutamate metabotropic receptor 1b): marker via orthology, IEA based on Grm1 (Rno)
- ywhaz (tyrosine 3-monooxygenase/tryptophan 5-monooxygenase activation protein, zeta polypeptide): marker via orthology, IEA based on YWHAZ (Hsa)
- grin2ba (glutamate ionotropic receptor NMDA type subunit 2B a): marker via orthology, IEA based on GRIN2B (Hsa)
- dtnbp1a (dystrobrevin binding protein 1a): marker via orthology, IEA based on DTNBP1 (Hsa), Dtnbp1 (Rno)
- mhc1zja (major histocompatibility complex class I ZJA): marker via orthology, IEA based on AZGP1 (Hsa)
- dclk2b (doublecortin like kinase 2b): marker via orthology, IEA based on DCX (Hsa)
- ptprz1a (protein tyrosine phosphatase receptor type Z1a): marker via orthology, IEA based on Ptprz1 (Rno)
- cxcr4b (C-X-C motif chemokine receptor 4b): implicated via orthology, IEA based on Cxcr4 (Rno)
- kcna1a (potassium voltage-gated channel subfamily A member 1a): implicated via orthology, IEA based on Kcna1 (Mmu)
- kcnab1a (potassium voltage-gated channel subfamily A regulatory beta subunit 1a): implicated via orthology, IEA based on KCNAB1 (Hsa)
- nsfb (N-ethylmaleimide-sensitive factor b): marker via orthology, IEA based on Nsf (Rno)
- aqp4 (aquaporin 4): implicated via orthology, IEA based on AQP4 (Hsa)
- agt (angiotensinogen): marker via orthology, IEA based on Agt (Rno)
- casp2 (caspase 2, apoptosis-related cysteine peptidase): marker via orthology, IEA based on CASP2 (Hsa)
- map2 (microtubule-associated protein 2): marker via orthology, IEA based on Map2 (Rno)
- fynb (FYN proto-oncogene, Src family tyrosine kinase b): marker via orthology, IEA based on Fyn (Rno)
- ntrk2a (neurotrophic tyrosine kinase, receptor, type 2a): marker via orthology, IEA based on Ntrk2 (Rno)
- npy2rl (neuropeptide Y receptor Y2, like): marker via orthology, IEA based on NPY2R (Hsa)
- fosaa (Fos proto-oncogene, AP-1 transcription factor subunit a): marker via orthology, IEA based on Fos (Rno)
- foxo3b (forkhead box O3b): marker via orthology, IEA based on FOXO3 (Hsa)
- napaa (N-ethylmaleimide-sensitive factor attachment protein, alpha a): marker via orthology, IEA based on NAPA (Hsa)
- npy1r (neuropeptide Y receptor Y1): marker via orthology, IEA based on NPY1R (Hsa)
- actb1 (actin, beta 1): marker via orthology, IEA based on Actb (Rno)
- glud1b (glutamate dehydrogenase 1b): marker via orthology, IEA based on Glud1 (Rno)
- nsfa (N-ethylmaleimide-sensitive factor a): marker via orthology, IEA based on Nsf (Rno)
- mtor (mechanistic target of rapamycin kinase): implicated via orthology, IEA based on Mtor (Rno)
- ak2 (adenylate kinase 2): marker via orthology, IEA based on Ak2 (Rno)
- npy (neuropeptide Y): implicated via orthology, IEA based on NPY (Hsa)
- nos1 (nitric oxide synthase 1 (neuronal)): marker via orthology, IEA based on Nos1 (Rno)
- reln (reelin): marker via orthology, IEA based on RELN (Hsa)
- mhc1zea (major histocompatibility complex class I ZEA): marker via orthology, IEA based on AZGP1 (Hsa)
- actb2 (actin, beta 2): marker via orthology, IEA based on Actb (Rno)
- crhb (corticotropin releasing hormone b): marker via orthology, IEA based on Crh (Rno)
- adka (adenosine kinase a): marker via orthology, IEA based on ADK (Hsa), Adk (Rno)
- adkb (adenosine kinase b): marker via orthology, IEA based on ADK (Hsa), Adk (Rno)
- shha (sonic hedgehog signaling molecule a): marker via orthology, IEA based on SHH (Hsa), Shh (Rno)
- cxcr4a (C-X-C motif chemokine receptor 4a): implicated via orthology, IEA based on Cxcr4 (Rno)
- ywhaqb (tyrosine 3-monooxygenase/tryptophan 5-monooxygenase activation protein, theta polypeptide b): marker via orthology, IEA based on YWHAQ (Hsa)
- glula (glutamate-ammonia ligase (glutamine synthase) a): marker via orthology, IEA based on GLUL (Hsa) | implicated via orthology, IEA based on Glul (Mmu), Glul (Rno)
- mhc1zda (major histocompatibility complex class I ZDA): marker via orthology, IEA based on AZGP1 (Hsa)
- gdnfa (glial cell derived neurotrophic factor a): implicated via orthology, IEA based on Gdnf (Rno)
- mapta (microtubule-associated protein tau a): implicated via orthology, IEA based on MAPT (Hsa)
- prickle1a (prickle homolog 1a): implicated via orthology, IEA based on Prickle1 (Rno)
- kcnab1b (potassium voltage-gated channel subfamily A regulatory beta subunit 1b): implicated via orthology, IEA based on KCNAB1 (Hsa)
- grin2bb (glutamate ionotropic receptor NMDA type subunit 2B b): marker via orthology, IEA based on GRIN2B (Hsa)
- slc6a1a (solute carrier family 6 member 1a): marker via orthology, IEA based on SLC6A1 (Hsa)
- slc6a1b (solute carrier family 6 member 1b): marker via orthology, IEA based on SLC6A1 (Hsa), Slc6a1 (Rno)
- gdnfb (glial cell derived neurotrophic factor b): implicated via orthology, IEA based on Gdnf (Rno)
- mhc1zca (major histocompatibility complex class I ZCA): marker via orthology, IEA based on AZGP1 (Hsa)
- mbpb (myelin basic protein b): marker via orthology, IEA based on Mbp (Rno)
- glud1a (glutamate dehydrogenase 1a): marker via orthology, IEA based on Glud1 (Rno)
- cabp1b (calcium binding protein 1b): marker via orthology, IEA based on Cabp1 (Rno)
- rasgrf1 (Ras protein specific guanine nucleotide releasing factor 1): marker via orthology, IEA based on RASGRF1 (Hsa)
- cdc42 (cell division cycle 42): marker via orthology, IEA based on Cdc42 (Rno)
- napab (N-ethylmaleimide-sensitive factor attachment protein, alpha b): marker via orthology, IEA based on NAPA (Hsa)
- homer2 (homer scaffold protein 2): marker via orthology, IEA based on Homer2 (Rno)
- dtnbp1b (dystrobrevin binding protein 1b): marker via orthology, IEA based on DTNBP1 (Hsa)
- mhc1uma (major histocompatibility complex class I UMA): marker via orthology, IEA based on AZGP1 (Hsa)
- crhbp (corticotropin releasing hormone binding protein): marker via orthology, IEA based on Crhbp (Rno)
- glulb (glutamate-ammonia ligase (glutamine synthase) b): implicated via orthology, IEA based on Glul (Mmu), Glul (Rno) | marker via orthology, IEA based on GLUL (Hsa)
- npy2r (neuropeptide Y receptor Y2): marker via orthology, IEA based on NPY2R (Hsa)
- dlg4b (discs large MAGUK scaffold protein 4b): marker via orthology, IEA based on Dlg4 (Rno)
- shhb (sonic hedgehog signaling molecule b): marker via orthology, IEA based on SHH (Hsa), Shh (Rno)
- fyna (FYN proto-oncogene, Src family tyrosine kinase a): marker via orthology, IEA based on Fyn (Rno)
- ptprz1b (protein tyrosine phosphatase receptor type Z1b): marker via orthology, IEA based on Ptprz1 (Rno)
- dbn1 (drebrin 1): marker via orthology, IEA based on Dbn1 (Rno)
- pgfa (placental growth factor a): marker via orthology, IEA based on PGF (Hsa)
- cacna1aa (calcium voltage-gated channel subunit alpha1 Aa): marker via orthology, IEA based on Cacna1a (Rno)
- mmp9 (matrix metallopeptidase 9): marker via orthology, IEA based on MMP9 (Hsa)
- oxt (oxytocin): implicated via orthology, IEA based on Avp (Rno)
- mhc1zba (major histocompatibility complex class I ZBA): marker via orthology, IEA based on AZGP1 (Hsa)
- fosab (Fos proto-oncogene, AP-1 transcription factor subunit b): marker via orthology, IEA based on Fos (Rno)
- kcna1b (potassium voltage-gated channel subfamily A member 1b): implicated via orthology, IEA based on Kcna1 (Mmu)
- add1 (adducin 1 (alpha)): marker via orthology, IEA based on Add1 (Rno)
- mhc1uba (major histocompatibility complex class I UBA): marker via orthology, IEA based on AZGP1 (Hsa)
- vdac2 (voltage-dependent anion channel 2): marker via orthology, IEA based on Vdac2 (Rno)
- ywhaqa (tyrosine 3-monooxygenase/tryptophan 5-monooxygenase activation protein, theta polypeptide a): marker via orthology, IEA based on YWHAQ (Hsa)
- cyfip1 (cytoplasmic FMR1 interacting protein 1): marker via orthology, IEA based on CYFIP1 (Hsa), Cyfip1 (Rno)
- ywhabl (tyrosine 3-monooxygenase/tryptophan 5-monooxygenase activation protein, beta polypeptide like): marker via orthology, IEA based on YWHAZ (Hsa)
- pgfb (placental growth factor b): marker via orthology, IEA based on PGF (Hsa)
- cacna1ab (calcium voltage-gated channel subunit alpha1 Ab): marker via orthology, IEA based on Cacna1a (Rno)
- pdyn (prodynorphin): implicated via orthology, IEA based on PDYN (Hsa)

Further genes annotated to more specific terms (5):
- abcb4 (ATP binding cassette subfamily B member 4)
- gal (galanin and GMAP prepropeptide)
- cpa6 (carboxypeptidase A6)
- lgi1a (leucine rich glioma inactivated 1a)
- lgi1b (leucine rich glioma inactivated 1b)
